Organism: Mus musculus
Source: miEAA, GO Annotations indirect mature

microRNAs (1):
mmu-miR-297a-5p

microRNA set: negative regulation of protein K63-linked ubiquitination (GO:1900045)
